# Noonan syndrome 5

Organism: Homo sapiens
Source: GenCC gene-disease validity submissions

Genes (1):
- RAF1 (Raf-1 proto-oncogene, serine/threonine kinase): strong (autosomal dominant, Ambry Genetics); strong (autosomal dominant, Genomics England PanelApp) PMID:17603482 PMID:17603483; strong (autosomal dominant, Labcorp Genetics (formerly Invitae)) PMID:17603482 PMID:24777450; definitive (autosomal dominant, G2P) PMID:17603482 PMID:17603483; 1 more

Identifier: MONDO:0012690
